GO term: inositol hexakisphosphate kinase activity
Species: Drosophila melanogaster
Database: Gene Ontology annotations
Description: Catalysis of the reaction: ATP + 1D-myo-inositol hexakisphosphate = ADP + diphospho-1D-myo-inositol-pentakisphosphate. The isomeric configuration of diphospho-1D-myo-inositol-pentakisphosphate (PP-IP5) is unknown.
Identifier: GO:0000828
Synonyms: IP6 kinase
Parent terms: is a phosphotransferase activity, phosphate group as acceptor; is a inositol phosphate kinase activity
Child terms with annotated genes: inositol hexakisphosphate 5-kinase activity (2); inositol hexakisphosphate 1-kinase activity (1)
Aspect: molecular function
Evidence codes: IBA biological aspect of ancestor; IEA electronic annotation; ISS sequence or structural similarity

Genes annotated directly (4):
- l(1)G0196 (lethal (1) G0196): enables, IBA; IEA
- IP3K2 (Inositol 1,4,5-triphosphate kinase 2): enables, IBA
- Ip6k (Inositol hexakisphosphate kinase): enables, IBA; ISS PMID:15322119
- IP3K1 (Inositol 1,4,5-triphosphate kinase 1): enables, IBA
